Gene set: negative regulation of epidermal growth factor receptor signaling pathway
Species: Homo sapiens
Database: Harmonizome dataset GO Biological Process Annotations 2025
Description: Any process that stops, prevents, or reduces the frequency, rate or extent of epidermal growth factor receptor signaling pathway activity. (Gene Ontology, GO_0042059)
Link: http://amigo.geneontology.org/amigo/term/GO:0042059
Set type: biological process
Association: gene-biological process associations from curated gene annotations
Measurement: association by literature curation

Genes (26):
SOCS4, DUSP3, RNF115, PTPRJ, NPPA, SOCS5, RAB7A, CBL, ZGPAT, CHMP6, SH3GL2, MMACHC, MMAB, ERRFI1, SNX6, TSG101, VPS25, MVP, ZFYVE28, ITGA1, GPRC5A, PTPN2, DAB2IP, RNF126, PTPN3,
EGFR
